Disease: Congenital anomaly of the kidney
Species: Homo sapiens
Database: DisGeNET, all sources
UMLS: C0266292
Class: Congenital Abnormality

Score 0.3 or more (1):
- ATN1 (atrophin 1)

Score 0.1 to 0.3 (27):
APC, BBS1, CREBBP, DHODH, EDNRB, EP300, FGFR3, LETM1, KITLG, MITF, NOTCH3, PDGFRB, PKD1, SNAI2, SOX10, TALDO1, NSD2, NELFA, RECQL4, TRIM32, SPECC1L, TMEM70, KLHL7, CCDC28B, CEP290,
FREM1, ASXL1

Score below 0.1, mostly text-mined (35):
PAX2, HNF1B, CFTR, RET, EYA1, GATA3, KMT2D, KMT2B, AFP, FABP1, FOXC2, GATA6, GDNF, CFH, HNRNPU, KCNQ1, LMX1B, MYL4, NOTCH2, SCNN1G, SOX2, SRY, TEF, TFAP2A, WT1,
NPHS2, CHD1L, TBC1D1, REM1, IFT52, QRSL1, PIGV, CRB2, MIR214, MIR3120
